Organism: Rattus norvegicus
Source: Rat Genome Database disease ontology annotations
Evidence codes: ISO sequence orthology

Genes annotated directly (1):
- Tdp2 (tyrosyl-DNA phosphodiesterase 2): ISO from OMIM; ISO from ClinVar PMID:25741868

Disease: autosomal recessive spinocerebellar ataxia 23
An autosomal recessive cerebellar ataxia characterized by epilepsy, intellectual disability, and gait ataxia that has material basis in homozygous or compound heterozygous mutation in the TDP2 gene on chromosome 6p22.3.
Identifier: DOID:0111613
Synonyms: autosomal recessive cerebellar ataxia-epilepsy-intellectual disability syndrome due to TUD deficiency; SCAR23
Parent terms: is a autosomal recessive cerebellar ataxia
